Endocardial cell, Heart
Mus musculus, CellMarker 2.0

Cell Ontology: CL:0002350
Papers: Predicting cell-to-cell communication networks using NATMI. Nature communications 2020 (PMID 33024107) | OCT4-mediated inflammation induces cell reprogramming at the origin of cardiac valve development and calcification. Science advances 2021 (PMID 34739324)
Tissue: Heart
Condition: normal

Marker genes (6):
- Cdh5 (cadherin 5): experiment (PMID 34739324)
- Egfl7 (EGF-like domain 7): experiment (PMID 34739324)
- Eng (endoglin): experiment (PMID 34739324)
- emnc: experiment (PMID 34739324)
- Pecam1 (platelet/endothelial cell adhesion molecule 1): experiment (PMID 34739324)
- Npr3 (natriuretic peptide receptor 3): experiment (PMID 33024107)
